Organism: Homo sapiens
Source: DisGeNET, all sources
Class: Sign or Symptom

Score 0.3 or more (2):
SCN9A, BDNF

Score 0.1 to 0.3 (7):
NTRK2, CPT2, ATXN3, TGFB2, USH2A, TRPV1, FLVCR1

Score below 0.1, mostly text-mined (198):
COMT, NGF, OPRM1, P2RX3, CALCA, OPRK1, P2RX7, SERPINA3, ACACA, ACP3, ACTG1, ACTG2, ADCYAP1R1, CNR2, KLF6, CRH, CSF1, CYP2D6, DUSP2, GJA1, FFAR1, GRM5, IL1B, IL6, KCNS1,
P2RX1, P2RX4, P2RX5, P2RY1, P2RY2, SLC6A4, PSMG1, TRPA1, P2RX6, FHL5, BMS1, ACOT7, P2RX2, PART1, CD274, TRPM8, ACTBL2, POTEKP, POTEM, P2RX5-TAX1BP3, ACHE, ADCYAP1, ADM, ADRA1A, GRK2,
AMELX, ARRB2, ATP7A, OPN1SW, BGN, CXCR5, CASP6, CAV3, SERPINA6, CDK5, CNR1, CRHBP, CRK, MAPK14, CTNNB1, DGCR, DNMT3A, DPYSL2, EEF1A2, EGFR, EIF4E, ELANE, ELK3, EREG, FKBP4,
FKBP5, MTOR, GAD2, GFRA3, GH1, GPI, CXCR3, GRM4, CXCL1, GSK3B, HFE, HTR1A, CXCL8, CXCR2, IL10, IL17A, CXCL10, KCNA2, KDR, KNG1, LEP, MGAT1, MMP9, MPO, MT-CO2,
MTHFR, NPY, NTF3, OXTR, P4HB, PCSK6, PDYN, PENK, SERPINA1, PIK3CA, PIK3CB, PIK3CD, PIK3CG, POMC, POU2F2, PRKCA, PRKCE, MAPK1, PTGS2, PTPN11, RAP1A, RGS4, SCN3A, CCL2, CX3CL1,
CXCL12, SLC4A1, SLC6A9, SLC22A2, SOX2, STAT3, TBX1, THBS4, TRPC6, TTN, VIP, WNT5A, AIMP2, FZD4, MKNK1, TNKS, APLN, CACNA1H, SLC16A7, ASIC3, GRAP2, PICK1, IL27RA, PTGES, TRAP1,
SIGMAR1, CACNG2, CXCL13, AHSA1, C1QL1, RIPK3, MRAS, MPRIP, PIP5K1C, COMMD3, LPAR3, RNF19A, POLDIP2, CLEC4E, RABGEF1, PADI1, IL17D, KCNK10, TERF2IP, PGPEP1, ADCY10, USE1, MYDGF, PELI1, SLC12A5,
LGR6, PDIA2, P2RY12, UBE2Z, EBPL, IL33, PRDM6, NLRP3, MRGPRX3, MRGPRX4, ATPSCKMT, GPR151, OXER1, LVRN, GPRC6A, IL27, MRGPRX1, MIR200A, VN1R17P, GPR166P, FAAHP1, CCR2, MTCO2P12

Disease: Chronic pain
UMLS: C0150055
